Organism: Mus musculus
Source: TransmiR v3, ChIP-seq

Level 1: binding at a predicted promoter (2):
- mmu-mir-101c
- mmu-mir-6236

Transcription factor: Med23 (mediator complex subunit 23)
